Organism: Homo sapiens
Source: GeneSigDB
Tissue: Breast
Study organism: Human
Platform: affy_U133A
Source paper: PMID 16239301, Table11

Genes (74):
PPFIA1 MYRIP KYNU RMND1 TYRP1 ATP11B GOLGA8A NUMA1 DHRS2 TTC3 PIK3R1 PLA2R1 PRDX2 S100A6 NR1D2 CX3CR1 UFL1 APOD SERPINB1 NLGN1 CAP2 ARHGDIA ADORA1 HLA-A SPIN1
TRA2A DLG1 MYCL PLAAT4 EFNB2 PLEC ADCY9 CARD9 FUT4 SOX4 CFB HIBCH B3GNT3 INPP4B KLF5 AGPAT3 MLLT3 UGCG CRAT RAD23A SLC25A36 NDNF AP1G1 SRSF6 SEMG1
CLDN8 BCLAF1 PTK6 RAD23B WSB1 CD36 ASAH1 CUEDC1 CSPP1 KIF3A AC026703.1 NBPF10 NCOA1 TSPAN12 CA12 STARD13 SLPI SCAMP1 STK4 C3 NPR3 RHOBTB3 MALT1 CPNE3

Signature: Breast_Harvell_87genes
TABLE 1. Class I E-regulated genes in tumors Genes in bold are also found in T47D-Y cell lines to be E regulated. Genes in italics have been identified previously in the literature to be estrogen regulated. 1 Genes that were changed more than 1.3-fold but not in a statistically significant manner. 2 Genes that were changing in a statistically significant manner but changed less than 1.3-fold.
